Organism: Homo sapiens
Source: miEAA, miRTarBase mature

microRNAs (29):
- hsa-miR-27b-3p
- hsa-miR-6077
- hsa-miR-181a-5p
- hsa-miR-340-5p
- hsa-miR-335-5p
- hsa-miR-4707-3p
- hsa-miR-181d-5p
- hsa-miR-6884-5p
- hsa-miR-186-5p
- hsa-miR-7974
- hsa-miR-26b-5p
- hsa-miR-193a-3p
- hsa-miR-4632-3p
- hsa-miR-30d-5p
- hsa-miR-27a-3p
- hsa-miR-542-3p
- hsa-miR-181b-5p
- hsa-miR-205-5p
- hsa-miR-485-5p
- hsa-miR-4783-3p
- hsa-miR-375-3p
- hsa-miR-7108-3p
- hsa-miR-4504
- hsa-miR-30a-5p
- hsa-miR-30b-5p
- hsa-miR-30c-5p
- hsa-miR-30e-5p
- hsa-miR-193b-3p
- hsa-miR-181c-5p

microRNA set: LPCAT1
